L-lysine transmembrane transporter activity
Aspergillus nidulans FGSC A4, Gene Ontology annotations

Enables the transfer of L-lysine from one side of a membrane to the other. L-lysine is 2,6-diaminohexanoic acid.

Identifier: GO:0015189
Parent terms: is a basic amino acid transmembrane transporter activity; is a L-amino acid transmembrane transporter activity
Aspect: molecular function
Evidence codes: IBA biological aspect of ancestor; IEA electronic annotation

Genes annotated directly (3):
- ANIA_04477 (putative amino acid transporter): enables, IEA
- ANIA_10166 (PQ-loop repeat-containing protein): enables, IBA
- ANIA_10338 (putative amino acid transporter): enables, IBA; IEA
